Organism: Homo sapiens
Source: Enrichr library Rummagene kinases
Set type: gene sets mined from supplementary tables of open-access papers
Resource: https://rummagene.com/

Genes (96):
- ADCY2 (adenylate cyclase 2)
- AFG3L2 (AFG3 like matrix AAA peptidase subunit 2)
- ALAS1 (5'-aminolevulinate synthase 1)
- ALDOA (aldolase, fructose-bisphosphate A)
- ANXA11 (annexin A11)
- AQP4 (aquaporin 4)
- ARHGEF6 (Rac/Cdc42 guanine nucleotide exchange factor 6)
- ART3 (ADP-ribosyltransferase 3 (inactive))
- ATF4 (activating transcription factor 4)
- ATP5F1D (ATP synthase F1 subunit delta)
- CAMK2A (calcium/calmodulin dependent protein kinase II alpha)
- CAV3 (caveolin 3)
- CCDC69 (coiled-coil domain containing 69)
- CCNG1 (cyclin G1)
- COX10 (cytochrome c oxidase assembly factor heme A:farnesyltransferase COX10)
- COX6A2 (cytochrome c oxidase subunit 6A2)
- CS (citrate synthase)
- CTAGE1 (cutaneous T cell lymphoma-associated antigen 1)
- CTAGE15 (CTAGE family member 15)
- CTAGE4 (CTAGE family member 4)
- CTAGE6 (CTAGE family member 6)
- CTAGE8 (CTAGE family member 8)
- CTAGE9 (CTAGE family member 9)
- CTDNEP1 (CTD nuclear envelope phosphatase 1)
- DBI (diazepam binding inhibitor, acyl-CoA binding protein)
- DIP2C (DIP2 acetate--CoA ligase C (putative))
- DNAJB5 (DnaJ heat shock protein family (Hsp40) member B5)
- DOK5 (docking protein 5)
- DTNA (dystrobrevin alpha)
- EBAG9 (estrogen receptor binding site associated antigen 9)
- ECI1 (enoyl-CoA delta isomerase 1)
- EIF4EBP1 (eukaryotic translation initiation factor 4E binding protein 1)
- EML1 (EMAP like 1)
- ENO3 (enolase 3)
- EPM2A (EPM2A glucan phosphatase, laforin)
- EPS15 (epidermal growth factor receptor pathway substrate 15)
- FABP3 (fatty acid binding protein 3)
- FBP2 (fructose-bisphosphatase 2)
- FRAT2 (FRAT regulator of Wnt signaling pathway 2)
- GAMT (guanidinoacetate N-methyltransferase)
- GMPR (guanosine monophosphate reductase)
- GNA11 (G protein subunit alpha 11)
- GPD1L (glycerol-3-phosphate dehydrogenase 1 like)
- GYPC (glycophorin C (Gerbich blood group))
- HCCS (holocytochrome c synthase)
- IDH2 (isocitrate dehydrogenase (NADP(+)) 2)
- INPP5A (inositol polyphosphate-5-phosphatase A)
- KCNS3 (potassium voltage-gated channel modifier subfamily S member 3)
- KLHDC3 (kelch domain containing 3)
- LMO1 (LIM domain only 1)
- MAPKAPK2 (MAPK activated protein kinase 2)
- MIA2 (MIA SH3 domain ER export factor 2)
- MLEC (malectin)
- MN1 (MN1 proto-oncogene, transcriptional regulator)
- MYOM1 (myomesin 1)
- NEURL1 (neuralized E3 ubiquitin protein ligase 1)
- NOS1 (nitric oxide synthase 1)
- NPAS2 (neuronal PAS domain protein 2)
- NREP (neuronal regeneration related protein)
- OPTN (optineurin)
- OXA1L (OXA1L mitochondrial inner membrane insertase)
- PAQR4 (progestin and adipoQ receptor family member 4)
- PDE4A (phosphodiesterase 4A)
- PDK2 (pyruvate dehydrogenase kinase 2)
- PGAM2 (phosphoglycerate mutase 2)
- PHKA1 (phosphorylase kinase regulatory subunit alpha 1)
- PHKG1 (phosphorylase kinase catalytic subunit gamma 1)
- PKM (pyruvate kinase M1/2)
- PPP1CC (protein phosphatase 1 catalytic subunit gamma)
- PPP1R1A (protein phosphatase 1 regulatory inhibitor subunit 1A)
- PPP3CB (protein phosphatase 3 catalytic subunit beta)
- PRKCQ (protein kinase C theta)
- PTP4A3 (protein tyrosine phosphatase 4A3)
- PTPN3 (protein tyrosine phosphatase non-receptor type 3)
- PYGM (glycogen phosphorylase, muscle associated)
- RBM38 (RNA binding motif protein 38)
- RPL3L (ribosomal protein L3 like)
- RRAGD (Ras related GTP binding D)
- RXRA (retinoid X receptor alpha)
- RXRG (retinoid X receptor gamma)
- SAMD4A (sterile alpha motif domain containing 4A)
- SH2B2 (SH2B adaptor protein 2)
- SLC25A11 (solute carrier family 25 member 11)
- SLC29A1 (solute carrier family 29 member 1 (Augustine blood group))
- SLC38A3 (solute carrier family 38 member 3)
- SNTA1 (syntrophin alpha 1)
- ST3GAL1 (ST3 beta-galactoside alpha-2,3-sialyltransferase 1)
- SYNGR1 (synaptogyrin 1)
- TFRC (transferrin receptor)
- TLE2 (TLE family member 2, transcriptional corepressor)
- TLE5 (TLE family member 5, transcriptional modulator)
- TLN2 (talin 2)
- TSC1 (TSC complex subunit 1)
- UAP1 (UDP-N-acetylglucosamine pyrophosphorylase 1)
- UCKL1 (uridine-cytidine kinase 1 like 1)
- ZNF76 (zinc finger protein 76)

Gene list: PMC8200445-JCSM-12-629-s002.xlsx-RET Vs disuse-Unnamed 25 RET
Study: PMC8200445
